Gene list: MP_ABNORMAL_RR_INTERVAL
Species: Mus musculus
Database: MSigDB 2026.2.Mm, Mammalian Phenotype Ontology
Description: anomaly in the length of the interval between an R wave and the next R wave; the RR interval is the inverse of the heart rate
Exact source: MP:0010504

Members (164):
1700030J22Rik Afap1l2 Agpat1 Ak4 Alpl Anapc7 Ank2 Arl5a Arsj Arv1 Asap1 Atp2b3 Atp8b1 Bbox1 Brd3 Btnl4 Cacna1d Calm1 Calm2 Cap2 Ccdc28a Ccr6 Chmp2b Cmya5 Cox7a2l
Cpa5 Ctif Ctsa Cyp27a1 Dcps Dennd5b Dgkb Dmp1 Dpp8 Dsp Efhb Egfr Ehhadh Eif3k Eif4b Enpp1 Fam161a Fhod1 Fnip1 Fsd2 Gabra2 Gabre Gatm Gbp2 Gcsh
Gla Gnb2 Golt1b Got1 Hcn1 Hcrt Hipk3 Il18r1 Il33 Impact Irgq Ist1 Kcna7 Kin Kl Lamtor3 Lcorl Lilrb4b Lmna Lmod3 Lmtk2 Maged1 Masp1 Mettl6 Mindy2
Mmaa Mmab Mmp13 Mtg1 Myo6 Nadsyn1 Nav1 Ndrg1 Ndufa6 Ndufa7 Ndufa8 Nfic Nup155 Obp2b Ogn P3h1 Pak2 Parp2 Pcm1 Pdcd7 Pepd Pglyrp3 Poli Prkab1 Prkag2
Psors1c2 Ptpn18 Pygm Rab3gap2 Rab4a Rbm20 Rest Rfc5 Rnd2 Rnf166 Rrad Scarb1 Scarb2 Scn10a Scn1a Scoc Selenot Sfswap Six1 Slc22a15 Slc29a1 Slc29a3 Slc6a6 Slfn1 Smad7
Smarcc2 Smo Smpdl3a Spa17 Spag7 Spg11 Spock1 Sppl3 Spty2d1 Sval1 Tat Tbcc Tex2 Tex21 Tfap4 Tg Tmem203 Tmem60 Tnfrsf17 Tnip1 Topors Tor1a Tox Trim55 Trip13
Try10 Ubap2l Ubl7 Ubr7 Uhrf2 Unc45a Usp38 Wbp1l Wdfy1 Wdr6 Zbed6 Zdhhc22 Zfp280d Zfp541
